Organism: Rattus norvegicus
Source: Gene Ontology annotations
Aspect: cellular component
Evidence codes: IEA electronic annotation; ISO sequence orthology

Genes annotated directly (3):
- Lama2 (laminin subunit alpha 2): part of, IEA
- Lamb1 (laminin subunit beta 1): part of, ISO
- Lamc1 (laminin subunit gamma 1): part of, IEA

GO term: laminin-211 trimer
A laminin complex composed of alpha2, beta1 and gamma1 polypeptide chains.
Identifier: GO:0005607
Synonyms: laminin-2 complex; laminin-211 complex
Parent terms: is a laminin trimer
